# Cleft lip and/or palate with mucous cysts of lower

Organism: Homo sapiens
Source: Enrichr library Rare Diseases GeneRIF Gene Lists
Set type: genes associated with a disease
Resource: https://www.ncbi.nlm.nih.gov/gene/about-generif

Genes (103):
MAFB, FOLR1, TBX22, CYP1A1, MSX1, IRF6, DLX4, PAX7, FOXE1, WNT5A, GSTP1, B3GLCT, GSTM1, COL2A1, SKI, BMP4, MMP3, RYK, FGF18, PVR, GABRB3, MTR, CDH1, FGF2, MTRR,
LEF1, SPRY2, CBS, AHCY, TP63, CHD7, RARA, BHMT, GAD1, CDH2, FOXF2, TFAP2A, MSX2, SATB2, EDN1, GREM1, ABCB1, DHFR, BMP2, TCN2, WNT9B, EGF, NAT1, EVC, TGFBR1,
NECTIN1, FGF1, GRHL3, NAT2, GLI2, MYH9, BCL3, FGF8, WNT3A, EPHX1, NOG, GABBR2, SUMO1, COL11A2, PAX3, MTHFR, AXIN2, PAX9, CKAP4, TGFA, MTHFD1, PDGFC, RUNX2, SHH, TIMP2,
GSTT1, ABCA4, PTCH1, LHX8, JAG2, DMGDH, VAX1, TERT, ROR2, TGFB1, TGFB3, PHF8, MID1, WNT3, FGF10, EYA1, CLPTM1, FGFR1, RIPK4, SLC19A1, CRISPLD2, XRCC1, ARHGAP29, NECTIN2, TBX10,
CLPTM1L, BHMT2, BARX1
